# Urachal cyst

Organism: Homo sapiens
Source: Enrichr library Rare Diseases AutoRIF ARCHS4 Predictions
Set type: genes associated with a disease
Resource: https://amp.pharm.mssm.edu/geneshot/

Genes (200):
UBR4, FLVCR2, ABCD1, PXDC1, CD40, MOB3C, MYO9B, SIRPA, ABCC1, IRAK2, LAMP1, ZNRF2, CYP27B1, EHD1, BCL3, RIPK1, SOCS1, NBL1, TICAM1, GRAMD1A, CTSL, ETV3, FMNL3, WDR1, ANPEP,
DRAM1, GPR137B, NEURL3, ARHGAP31, CXCL8, IL1RN, PLCB3, TIMP2, SOCS3, B4GALT5, NFKB1, TLN1, LILRB2, SUSD6, FCGRT, TNIP3, PIM3, DOT1L, UPF1, TRAF1, TMEM63B, SGPP2, HELZ2, RGL1, MAPKAPK2,
CHMP4B, PTPN1, SLAMF1, TRIP10, PMEL, ZDHHC5, CTSA, SNX9, ABTB2, PTX3, PTGS2, CEBPB, SRC, LHFPL2, NFKB2, TJP2, TNS3, METRNL, EPOP, TNFRSF1B, SLC2A6, GRN, SDF4, PLEKHM2, ARHGAP10,
IL1B, CDKN1A, SLAMF7, RNF19B, USP12, ATP13A3, GM2A, CD274, ELL, NIPAL4, MMP19, SLC43A3, NECTIN2, GPR84, SUPT6H, KDM5C, FFAR3, OSGIN1, CCR5, EHD4, NPLOC4, DHX58, PACSIN2, INSIG1, DUSP5,
IL27, ADAMDEC1, TOM1, PSAP, RELB, FTH1, CTSB, ADORA2A, IL10, STAT5A, CLCN7, MSC, ANXA5, MMP14, LGMN, AMPD3, KMO, ZNFX1, LACTB, TTYH3, LILRB4, SPSB1, TMBIM1, GAK, MVP,
MGAT1, TMEM127, CCL3, RAB35, TNFSF9, RAPGEF1, TNFAIP2, SLC15A3, CH507-9B2.1, ICAM1, IL6, TBC1D2B, SPHK1, OGFR, MYO1D, SBNO2, TMEM51, MYH9, FOSL2, NUCB1, CD44, GADD45B, CXCL3, PDGFB, EPB41L3,
CD81, ACOD1, CTSZ, COXFA4L3, SOD2, GNS, IER3, NFKBIE, ZC3H12A, TNFRSF14, ARHGEF11, C1QA, SMAD7, SERPINB2, TYR, FLII, RAB7B, GPR132, CTSD, PPARD, RASL11A, SEPTIN9, PHRF1, MAN2B1, DNM2,
MAFG, CASP5, SIGLEC1, EMILIN2, CLCF1, SQOR, TNIP1, MMP9, MYO1E, PFKFB3, NINJ1, CREG1, CD68, TRIM25, CCRL2, PLAUR, CCL3L3, SZRD1, FTL, FNIP2, ARHGEF2, IL15RA, STAB1, OASL, C1QC
